Gene list: interneuron(WBbt:0005113)
Species: Caenorhabditis elegans
Database: WormEnrichr library Anatomic Associations WormBase 2018
Set type: genes associated with an anatomical structure

Genes (508):
abi-1, acc-1, acc-2, acc-4, ace-2, ace-3, ace-4, acr-14, acr-15, acr-16, acr-18, acr-2, acr-23, add-1, aex-6, aha-1, aho-3, alr-1, ani-1, apl-1, aptf-1, ari-1.1, arrd-4, asic-1, ast-1,
atg-18, atg-2, atg-9, B0207.7, bas-1, bicd-1, bnc-1, bus-18, C10C6.7, C15C8.4, C16B8.4, C33A12.4, C34F6.10, cam-1, cank-26, casy-1, cat-1, cat-4, ceh-10, ceh-14, ceh-17, ceh-2, ceh-20, ceh-23, ceh-24,
ceh-34, ceh-43, ceh-63, cfi-1, cgh-1, chdp-1, che-3, che-7, cho-1, chts-1, ckr-2, clc-6, cle-1, cnb-1, cng-1, cni-1, coel-1, cog-1, coq-8, cpb-3, crim-1, crtc-1, csk-1, cylc-2, cysl-1,
daf-1, daf-16, daf-28, dbl-1, dcar-1, dcr-1, ddr-1, ddr-2, ddx-17, deg-1, deg-3, degt-1, del-1, des-2, dgn-1, dhc-3, dkf-1, dkf-2, dma-1, dmsr-1, dop-1, dop-2, dop-3, dop-4, dop-5,
dop-6, dpy-14, dpy-23, drn-1, dsc-1, dyc-1, dyf-11, eat-20, eat-4, efn-2, egl-13, egl-2, egl-21, egl-3, egl-36, egl-4, egl-43, egl-46, egl-47, egl-5, egl-6, eol-1, erm-1, exl-1, exoc-8,
exp-1, F16C3.1, F41C3.8, F49H12.4, F54E4.4, F56A8.3, F59E11.7, fax-1, flp-1, flp-10, flp-11, flp-12, flp-13, flp-15, flp-18, flp-19, flp-2, flp-20, flp-21, flp-22, flp-3, flp-4, flp-5, flp-6, flp-7,
flp-8, fmi-1, frm-4, frm-8, frpr-18, frpr-4, gar-2, gar-3, gcy-1, gcy-12, gcy-14, gcy-18, gcy-2, gcy-25, gcy-28, gcy-29, gcy-3, gcy-32, gcy-33, gcy-35, gfi-1, glb-33, glb-5, glc-3, glr-1,
glr-2, glr-4, glr-5, goa-1, gon-14, gpa-10, gpa-14, gpa-16, gpa-2, gpa-8, gpa-9, gpla-1, grk-2, grl-6, grld-1, gtr-1, gur-3, hasp-1, hen-1, hid-1, his-9, hlh-1, hlh-14, hlh-16, hlh-2,
hlh-29, hlh-3, hlh-34, homt-1, hpo-30, hsp-4, hst-3.1, hst-6, ida-1, igcm-2, ins-1, ins-10, ins-17, ins-26, ins-3, ins-4, ins-5, ins-6, ins-7, inx-1, inx-10, inx-11, inx-12, inx-13, inx-17,
inx-18, inx-19, inx-2, inx-3, inx-5, inx-6, inx-7, inx-8, inx-9, itr-1, itsn-1, jnk-1, kal-1, kel-8, kin-19, kin-29, kpc-1, kvs-4, lad-2, lag-2, larp-5, lat-1, ldb-1, let-60, let-7,
lev-8, lgc-12, lgc-27, lgc-35, lgc-38, lgc-46, lgc-53, lgc-55, lgc-57, lgc-58, lim-4, lim-6, lin-11, lin-12, lin-14, lin-4, lin-41, lite-1, mab-21, mab-5, mab-9, madd-2, madd-4, magi-1, max-2,
mbl-1, mbr-1, mec-1, mec-10, mec-12, mec-19, mec-3, mec-6, mec-7, mec-9, mgl-1, mgl-3, mig-10, mig-5, mir-124, mir-48, mls-2, mnm-2, mod-1, mod-5, mom-5, mps-3, mps-4, mpz-1, msi-1,
mtr-4, ncam-1, nck-1, ncr-1, ncs-1, ncx-1, ncx-5, nep-1, nhr-111, nhr-22, nhr-50, nhr-67, nhr-83, nhr-84, nhx-1, nkat-1, nlg-1, nlp-1, nlp-11, nlp-12, nlp-13, nlp-14, nlp-15, nlp-22, nlp-3,
nlp-57, nlp-7, nlp-8, nlr-1, nmr-1, nphp-1, nphp-4, npr-1, npr-11, npr-14, npr-17, npr-2, npr-22, npr-35, npr-4, npr-5, npr-9, nssp-64, ntc-1, ntr-1, ntr-2, octr-1, odr-1, oig-3, oig-8,
osm-9, pag-3, paqr-1, paqr-2, pax-3, pbo-5, pdf-1, pdf-2, pdfr-1, pdl-1, pef-1, pept-3, pha-2, pha-4, pig-1, pin-2, pkc-1, plc-1, pll-1, plr-1, pnc-1, poml-1, prdx-2, pxf-1, pxn-2,
qui-1, R10H10.4, rab-10, rab-6.1, rab-6.2, rbm-39, rhgf-2, ric-19, rict-1, rig-1, rig-3, rig-4, rig-5, rig-6, riok-1, rskd-1, rsp-3, rsp-6, sams-5, sax-7, scc-1, scd-2, seb-3, sem-4, ser-1,
ser-2, ser-3, ser-4, ser-5, ser-6, ser-7, set-2, sgk-1, shk-1, siah-1, skn-1, slt-1, smp-1, snb-1, snet-1, snf-11, sng-1, snt-1, sol-2, sox-2, sox-3, spp-12, spp-3, sqr-1, sra-10,
sra-11, sra-6, srab-12, srab-4, src-1, sro-1, sto-3, sup-1, sup-26, sup-9, syg-1, syg-2, T19C4.5, tab-1, tax-6, tba-9, tbh-1, tbx-2, tdc-1, ten-1, tex-2, tiam-1, tmc-1, tol-1, top-1,
tor-2, tpst-1, trp-1, trp-4, trpa-1, trx-2, ttx-3, ttx-7, twk-16, twk-3, txt-19, tyra-2, tyra-3, ugt-50, unc-103, unc-116, unc-129, unc-17, unc-2, unc-25, unc-29, unc-3, unc-30, unc-32, unc-36,
unc-4, unc-42, unc-46, unc-47, unc-5, unc-53, unc-58, unc-6, unc-62, unc-69, unc-7, unc-71, unc-73, unc-8, unc-86, unc-9, unc-93, vab-15, vab-2, vab-8, vem-1, wrk-1, xrn-2, Y40C5A.4, Y55D5A.1,
zig-1, zig-2, zig-3, zig-4, zig-5, zig-8, ZK757.1, ZK792.1
